# coating

Organism: Homo sapiens
Source: Harmonizome dataset GeneRIF Biological Term Annotations
Set type: biological term
Association: gene-biological term associations from literature-supported statements describing functions of genes
Measurement: association by literature curation

Genes (16):
APEX1 ARFGEF1 ARFGEF2 BRCA1 CDH13 CDK1 CR1 GBF1 JUN LGALS3 PF4 PRG4 RAB27A TUBG1 VWF XIST
